Organism: Caenorhabditis elegans
Source: WormEnrichr library Anatomic Associations WormBase 2018
Set type: genes associated with an anatomical structure

Genes (29):
- cat-1 (Major facilitator superfamily (MFS) profile domain-containing protein)
- vab-2 (Ephrin RBD domain-containing protein)
- sox-2 (HMG box domain-containing protein;Transcription factor sox-2)
- pdf-2 (Pigment dispersing factor homolog pdf-2)
- cam-1 (Tyrosine-protein kinase receptor cam-1)
- mod-5 (Transporter)
- unc-86 (Transcription factor unc-86)
- coel-1 (Tubulin-specific chaperone cofactor E-like protein)
- cat-4 (GTP cyclohydrolase 1)
- tyra-3 (G-protein coupled receptors family 1 profile domain-containing protein)
- flp-22 (SPSAKWMRF-amide 3)
- dkf-2 (Serine/threonine-protein kinase dkf-2)
- inx-19 (Innexin-19)
- lgc-53 (Neur_chan_memb domain-containing protein)
- zig-3 (Zwei Ig domain protein zig-3)
- mls-2 (Homeobox protein mls-2)
- flp-10 (FMRF-Like Peptide)
- mbr-1 (Mblk-1-related factor 1)
- poml-1 (PON (paraoxonase) and MEC-6 Like)
- ins-1 (Insulin-like peptide INSL5)
- dop-5 (G-protein coupled receptors family 1 profile domain-containing protein)
- gcy-18 (Receptor-type guanylate cyclase gcy-18)
- top-1 (DNA topoisomerase 1)
- bas-1 (Aromatic-L-amino-acid decarboxylase)
- tax-6 (Serine/threonine-protein phosphatase 2B catalytic subunit)
- pdf-1 (Pigment dispersing factor homolog pdf-1)
- snet-1 (Protein snet-1)
- eat-4 (Major facilitator superfamily (MFS) profile domain-containing protein;putative vesicular glutamate transporter eat-4)
- ceh-14 (LIM/homeobox protein ceh-14)

Gene set: AIMR(WBbt:0003969)
